microRNA set: sterol esterase activity (GO:0004771)
Species: Homo sapiens
Database: miEAA, GO Annotations indirect mature

microRNAs (130):
hsa-miR-101-5p hsa-miR-1250-3p hsa-miR-125b-5p hsa-miR-1273h-5p hsa-miR-1285-3p hsa-miR-1301-3p hsa-miR-1304-3p hsa-miR-130a-3p hsa-miR-130b-3p hsa-miR-149-3p hsa-miR-153-5p hsa-miR-15a-5p hsa-miR-16-5p hsa-miR-192-3p hsa-miR-192-5p hsa-miR-197-3p hsa-miR-21-5p hsa-miR-2110 hsa-miR-2115-3p hsa-miR-215-5p hsa-miR-26b-5p hsa-miR-301a-3p hsa-miR-301b-3p hsa-miR-3074-3p hsa-miR-30a-5p
hsa-miR-30b-3p hsa-miR-3152-5p hsa-miR-3184-5p hsa-miR-3187-5p hsa-miR-3188 hsa-miR-330-3p hsa-miR-335-5p hsa-miR-361-5p hsa-miR-3665 hsa-miR-3666 hsa-miR-3689a-3p hsa-miR-3689b-3p hsa-miR-3689c hsa-miR-382-3p hsa-miR-3934-5p hsa-miR-3944-5p hsa-miR-3945 hsa-miR-3973 hsa-miR-423-5p hsa-miR-4253 hsa-miR-4266 hsa-miR-4271 hsa-miR-4283 hsa-miR-4295 hsa-miR-4314
hsa-miR-4473 hsa-miR-452-5p hsa-miR-454-3p hsa-miR-4660 hsa-miR-4667-5p hsa-miR-4668-5p hsa-miR-4671-3p hsa-miR-4676-3p hsa-miR-4695-5p hsa-miR-4700-5p hsa-miR-4725-3p hsa-miR-4728-5p hsa-miR-4779 hsa-miR-5047 hsa-miR-5189-5p hsa-miR-520g-3p hsa-miR-520h hsa-miR-548a-5p hsa-miR-548ab hsa-miR-548ad-5p hsa-miR-548ae-5p hsa-miR-548ak hsa-miR-548am-5p hsa-miR-548ap-5p hsa-miR-548aq-5p
hsa-miR-548ar-5p hsa-miR-548as-5p hsa-miR-548at-5p hsa-miR-548au-5p hsa-miR-548av-5p hsa-miR-548ay-5p hsa-miR-548b-5p hsa-miR-548bb-5p hsa-miR-548c-5p hsa-miR-548d-5p hsa-miR-548h-5p hsa-miR-548i hsa-miR-548j-5p hsa-miR-548k hsa-miR-548l hsa-miR-548o-5p hsa-miR-548w hsa-miR-548y hsa-miR-5571-5p hsa-miR-559 hsa-miR-5697 hsa-miR-578 hsa-miR-6083 hsa-miR-6085 hsa-miR-612
hsa-miR-637 hsa-miR-6716-5p hsa-miR-676-5p hsa-miR-6779-5p hsa-miR-6780a-5p hsa-miR-6780b-5p hsa-miR-6783-5p hsa-miR-6785-5p hsa-miR-6799-5p hsa-miR-6813-5p hsa-miR-6815-3p hsa-miR-6836-3p hsa-miR-6860 hsa-miR-6862-5p hsa-miR-6871-5p hsa-miR-6873-5p hsa-miR-6883-5p hsa-miR-6890-3p hsa-miR-6893-5p hsa-miR-7-5p hsa-miR-7106-5p hsa-miR-7155-5p hsa-miR-744-5p hsa-miR-766-5p hsa-miR-8054
hsa-miR-8064 hsa-miR-8065 hsa-miR-8089 hsa-miR-892c-3p hsa-miR-944
